# GOBP_POSITIVE_REGULATION_OF_RAS_PROTEIN_SIGNAL_TRANSDUCTION

Organism: Homo sapiens
Source: MSigDB 2026.2.Hs, GO biological process

positive regulation of Ras protein signal transduction

Members (21):
- EPO (erythropoietin)
- FGF10 (fibroblast growth factor 10)
- HRAS (HRas proto-oncogene, GTPase)
- IGF1 (insulin like growth factor 1)
- KRAS (KRas proto-oncogene, GTPase)
- MMD2 (monocyte to macrophage differentiation associated 2)
- MRAS (muscle RAS oncogene homolog)
- NGF (nerve growth factor)
- NOTCH1 (notch receptor 1)
- NOTCH2 (notch receptor 2)
- NRAS (NRAS proto-oncogene, GTPase)
- NTRK1 (neurotrophic receptor tyrosine kinase 1)
- PICALM (phosphatidylinositol binding clathrin assembly protein)
- PPP1CA (protein phosphatase 1 catalytic subunit alpha)
- PPP1CB (protein phosphatase 1 catalytic subunit beta)
- PPP1CC (protein phosphatase 1 catalytic subunit gamma)
- RASGEF1A (RasGEF domain family member 1A)
- RASGRF1 (Ras protein specific guanine nucleotide releasing factor 1)
- RASGRP1 (RAS guanyl releasing protein 1)
- SHOC2 (SHOC2 leucine rich repeat scaffold protein)
- WHR1 (winged helix repair factor 1)

Exact source: GO:0046579
